microRNA set: AACCUGU
Species: Homo sapiens
Database: miEAA, miRBase Seed family mature

microRNAs (1):
- hsa-miR-649
